beta-ketothiolase deficiency
Homo sapiens, Rat Genome Database disease ontology annotations

An amino acid metabolic disorder characterized by inability to process isoleucine and ketones, has symptom recurrent ketoacidotic attacks in infancy marked by vomiting, lethargy, dehydration, and seizures, and has material basis in mutation in the ACAT1 gene of chromosome 11q22.3 responsible for producing the ACAT1 enzyme in mitochondria, which processes isoleucine and ketones.

Identifier: DOID:14723
Synonyms: 2-alpha-methyl-3-hydroxybutyricacidemia; 2-methyl-3-hydroxybutyric acidemia; 2-methyl-3-hydroxybutyricacidemia; 3-alpha-ketothiolase deficiency; 3-Alpha-Ktd Deficiency; 3-Alpha-Oxothiolase Deficiency
Parent terms: is a autosomal recessive disease; is a amino acid metabolic disorder
Evidence codes: EXP inferred from experiment; IAGP association of genotype and phenotype

Genes annotated directly (1):
- ACAT1 (acetyl-CoA acetyltransferase 1): EXP from CTD; IAGP from ClinVar; IAGP from OMIM; 27 more
